Organism: Gallus gallus
Source: Gene Ontology annotations
Aspect: biological process
Further genes annotated only to more specific terms: 302
Evidence codes: IBA biological aspect of ancestor; IEA electronic annotation; IEP expression pattern

Genes annotated directly (1):
- DISP3 (dispatched RND transporter family member 3): involved in, IEP PMID:19179482

Genes annotated directly: involved in, IEA (9):
FHL2, SRF, STEAP2, GHRL, NPR2, GCLC, GHSR, A0A8V0XX09, A0A8V0YDX6

Genes annotated directly: involved in, IBA (6):
TIMP3, NOS2, TIMP2, TIMP4, NOS1, NCOA4

GO term: response to hormone
Any process that results in a change in state or activity of a cell or an organism (in terms of movement, secretion, enzyme production, gene expression, etc.) as a result of a hormone stimulus.
Identifier: GO:0009725
Synonyms: response to hormone stimulus
Parent terms: is a response to endogenous stimulus; is a response to chemical
Child terms with annotated genes: cellular response to hormone stimulus (249); response to prostaglandin (6); response to gonadotropin (6); response to peptide hormone (140); response to estrogen (27); response to leptin (12); response to steroid hormone (85); response to parathyroid hormone (3); response to thyroid hormone (7); response to insulin-like growth factor stimulus (1)
